phosphoribosylanthranilate isomerase activity
Pseudomonas aeruginosa PAO1, Gene Ontology annotations

Catalysis of the reaction: N-(5-phospho-beta-D-ribosyl)anthranilate = 1-(2-carboxyphenylamino)-1-deoxy-D-ribulose 5-phosphate.

Identifier: GO:0004640
Parent terms: is a intramolecular oxidoreductase activity, interconverting aldoses and ketoses
Aspect: molecular function
Evidence codes: IBA biological aspect of ancestor; IEA electronic annotation

Genes annotated directly (1):
- trpF (N-(5'-phosphoribosyl)anthranilate isomerase): enables, IEA; IBA
